microRNA set: inner cell mass cell proliferation (GO:0001833)
Species: Mus musculus
Database: miEAA, GO Annotations indirect mature

microRNAs (33):
mmu-let-7c-5p, mmu-miR-124-3p, mmu-miR-1264-3p, mmu-miR-129-5p, mmu-miR-15a-5p, mmu-miR-17-5p, mmu-miR-1843a-5p, mmu-miR-1905, mmu-miR-1936, mmu-miR-1b-5p, mmu-miR-297b-3p, mmu-miR-3065-5p, mmu-miR-329-3p, mmu-miR-34b-3p, mmu-miR-362-3p, mmu-miR-466a-3p, mmu-miR-466b-3p, mmu-miR-466c-3p, mmu-miR-466d-3p, mmu-miR-466e-3p, mmu-miR-466f-3p, mmu-miR-466i-3p, mmu-miR-466m-3p, mmu-miR-466n-3p, mmu-miR-466o-3p,
mmu-miR-466p-3p, mmu-miR-467g, mmu-miR-484, mmu-miR-490-3p, mmu-miR-501-5p, mmu-miR-5101, mmu-miR-669m-3p, mmu-miR-7b-5p
